Relations of Homo sapiens ZNF710 in curated interaction databases, through Pathway Commons

ZNF710 interacts with CCL1 (IntAct) [PMID 33179750]; CCL11 (IntAct) [PMID 33179750]; CCL22 (IntAct) [PMID 33179750]; CCL26 (IntAct) [PMID 33179750]; CCL3 (IntAct) [PMID 33179750]; CCL3L1 (IntAct) [PMID 33179750]; CCL3L3 (IntAct) [PMID 33179750]; CCL4 (IntAct) [PMID 33179750]; CCL4L1 (IntAct) [PMID 33179750]; CCL4L2 (IntAct) [PMID 33179750]; CCL8 (IntAct) [PMID 33179750]; CXCL10 (IntAct) [PMID 33179750]; CXCL9 (IntAct) [PMID 33179750]; DYNLL1 (IntAct/BioGRID) [PMID 32296183, 35271311]; DYNLL2 (BioGRID) [PMID 33961781]; IFNA8 (IntAct) [PMID 33179750]; IFNL1 (IntAct) [PMID 33179750]; IL17A (IntAct) [PMID 33179750]; IL17B (IntAct) [PMID 33179750]; IL26 (IntAct) [PMID 33179750]; IL33 (IntAct) [PMID 33179750]; PF4V1 (IntAct) [PMID 33179750]; POGZ (IntAct/BioGRID) [PMID 32296183]; PPBP (IntAct) [PMID 33179750]; SUOX (IntAct) [PMID 32296183].
ZNF710 interacts with TNFSF10 (IntAct) [PMID 33179750]; TNFSF4 (IntAct) [PMID 33179750]; XCL2 (IntAct) [PMID 33179750].